AMIGO3 (Homo sapiens): relations recorded in curated interaction databases

AMIGO3 interacts with AMIGO1 (BioGRID) [PMID 12629050]; AMIGO2 (BioGRID/HPRD) [PMID 12629050]; C1QL4 (IntAct/BioGRID) [PMID 28514442, 33961781]; C1orf54 (BioGRID) [PMID 33961781]; CANX (IntAct/BioGRID) [PMID 28514442, 33961781]; CLASRP (HPRD) [PMID 12629050]; CLEC12B (BioGRID) [PMID 33961781]; CLGN (BioGRID) [PMID 33961781]; FBXO2 (IntAct/BioGRID) [PMID 28514442, 33961781]; GALNT10 (BioGRID) [PMID 33961781]; GOLPH3 (IntAct/BioGRID) [PMID 28514442, 33961781]; GTPBP8 (IntAct/BioGRID) [PMID 28514442, 33961781]; KCNB1 (BioGRID) [PMID 34137443]; KCNB2 (BioGRID) [PMID 34137443]; OMA1 (IntAct/BioGRID) [PMID 28514442, 33961781]; PTPRK (IntAct/BioGRID) [PMID 26186194, 28514442, 33961781]; SEL1L (IntAct/BioGRID) [PMID 28514442, 33961781]; SLC22A18 (IntAct/BioGRID) [PMID 28514442]; TMEM268 (IntAct/BioGRID) [PMID 28514442, 33961781]; UFSP2 (IntAct/BioGRID) [PMID 28514442, 33961781]; ZDHHC17 (IntAct/BioGRID) [PMID 28514442, 33961781].